Organism: Mus musculus
Source: MSigDB 2026.2.Mm, GO biological process

Members (9):
Cd300lf, Stat6, Il13, Il4ra, Alox15, Jak1, Il13ra1, Shpk, Il13ra2

Set: GOBP_CELLULAR_RESPONSE_TO_INTERLEUKIN_13
cellular response to interleukin-13
Exact source: GO:0035963
